Organism: Homo sapiens
Source: ChEA3 tissue library, osteoblast
Content: genes co-expressed with the factor in samples of this tissue

Co-expressed genes (300):
ZMYM5, ZMYM6, AKAP10, TMEM106B, ARID4A, AFTPH, ZNF329, ZNF225, UBE2W, ZFP82, GPBP1L1, RNF170, ZNF529, RRM2B, ZNF197, ZMYM2, ABHD18, AGGF1, TRPC1, TRIM13, SNX14, ZNF846, SKIL, ZNF667, DCUN1D1,
ZNF470, DNAJB14, ZNF91, SPPL2A, ZNF181, ZNF568, ATF2, ZNF84, PLEKHA3, ZNF284, SPRED1, BCLAF3, CCDC162P, ZNF570, ZNF773, RHOT1, TMEM67, SERINC1, POLI, TRIM23, DCAF10, ZNF566, GPR155, BRAF, ZFP14,
PSEN1, PCMTD1, ZNF638, RNF103, GOLGB1, SENP6, ZNF44, ZNF549, RCOR3, RPS6KB1, ZNF626, SCYL3, YIPF6, ARID4B, ZFP90, MIA2, SAMD8, EPC1, CAPN7, ATOSA, N4BP2L2, ZDBF2, MORC3, ZNF140, ZNF615,
ZNF571, MICU3, GPATCH2L, OXR1, DCUN1D4, CLN5, SPAST, PLEKHA1, PIK3C3, CNEP1R1, SLC30A6, DMTF1, CARF, ZNF160, S100PBP, RB1CC1, FAM161B, IL1RAP, LRRC37BP1, CATSPERE, ZNF606, USP12, STX7, ZNF790, FBXL20,
SLC35A3, PTPN4, ZBTB11, TAPT1, VEZT, ZXDB, ZNF610, PLA2G12A, MKLN1, NAA30, ZNF37A, ODR4, GOLGA2P11, ATP11B, ATF6, LCA5, NADK2, SLC25A36, RAD17, UBN2, ZBTB1, CCPG1, ARIH1, ZNF420, TTC14,
ZNF875, FRS2, VPS13A, TM9SF2, CEPT1, KIF3A, EFCAB6, TRAPPC6B, DHX32, KLHDC1, ZNF708, ZNF654, RSF1, SCAMP1, COG3, TTC13, SNX13, BMS1P1, USP6, UHRF2, RASSF9, ZNF235, GCC2, APPBP2, ANKRD26,
RUFY2, QTMAN, RAB2B, UBE2Q2P1, MARCHF7, HELZ, RIOK3, ZNF721, ZNF791, CFL1P1, DPY19L4, PRKCI, ZNF677, POGLUT1, BMPR1A, RSPH3, CLDN12, PHKB, ZNF148, LRRC37A3, ZKSCAN7, RALGAPA1, LMBRD2, ZC3H14, ZNF737,
CHIC1, NALCN, TBC1D23, SLC35F5, RP11-632K20.7, RBM48, TCAIM, SEL1L, ZFP2, VPS54, ZNF780B, ZKSCAN1, MIER1, HACE1, ZNF287, ZFYVE16, EFCAB13, TOGARAM1, MIGA1, SLC35A5, MAP2K4, ZNF493, ZNF248, MEX3C, HYCC2,
ZNF415, PPM1A, CLHC1, TUSC3, MMAA, GOLM2, SRD5A1, ZNF234, ATAD1, ZNF354A, POLN, SERAC1, SGPP1, REEP3, SIKE1, AGO3, ZNF12, RAB11FIP1P1, BRWD1, METTL14, GLS, ZNF605, SCAF11, PHC3, KTN1,
ARB2A, MBTD1, ZMAT3, HCFC2, DOP1A, JMJD1C, FBXW11, DMXL1, ETNK1, SLC30A4, DTWD2, ZNF567, RNPC3, PREPL, SOS1, ANKRD12, WDR26, CLN8, ARSK, MYNN, ZNF800, NDUFAF7, ZNF616, ZNF33A, NBPF12,
PTAR1, ZNF224, BRD10, VPS8, UBR2, PPP1R2, ZNF585B, SLC9D1, TBK1, SEPTIN14, TOR1AIP1, ADAM20P1, CLTCL1, CMTM4, PRSS23, METTL6, FAT1, AKAP9, HECTD2, PPP4R3B, ZNF260, SCRN3, FBXO3, ZBTB37, RNF217,
PEX1, ZSCAN26, RBAK, FBXL4, CLDN18, ZNF624, USP45, SH3YL1, KRABD5, KLHL27, KMT5B, KCTD18, JMY, ZNF134, TBC1D12, MPDZ, TERF1, RAB3GAP2, BNIP2, ZNF776, TBCEL, THAP6, RIC1, MFSD8, CLCC1

Transcription factor: ZNF461 (zinc finger protein 461)
